# spindle midzone (GO:0051233)

Organism: Caenorhabditis elegans
Source: WormEnrichr library GO Cellular Component AutoRIF
Set type: genes linked to the term through PubMed papers that mention both

Genes (19):
top-2, bmk-1, gpr-1, zen-4, F46C5.9, dcap-1, gpa-16, bir-1, dyn-1, goa-1, ani-1, spd-1, pkc-3, ajm-1, hcp-1, hcp-3, tpxl-1, let-99, air-2
